# aspartate-semialdehyde dehydrogenase (NADP+) activity

Organism: Schizosaccharomyces pombe
Source: Gene Ontology annotations
Aspect: molecular function
Evidence codes: IBA biological aspect of ancestor; IEA electronic annotation; ISS sequence or structural similarity

Catalysis of the reaction: L-aspartate 4-semialdehyde + NADP+ + phosphate = 4-phospho-L-aspartate + H+ + NADPH.

Genes annotated directly (1):
- hom2 (aspartate semialdehyde dehydrogenase): enables, IEA; ISS; IBA

Identifier: GO:0004073
Parent terms: is a oxidoreductase activity, acting on the aldehyde or oxo group of donors, NAD or NADP as acceptor
